GO term: ATP-dependent NAD(P)H-hydrate dehydratase activity
Species: Saccharomyces cerevisiae S288C
Database: Gene Ontology annotations
Description: Catalysis of the reaction: (6S)-6beta-hydroxy-1,4,5,6-tetrahydronicotinamide adenine dinucleotide + ATP = ADP + H+ + NAD(P)H + phosphate.
Identifier: GO:0047453
Synonyms: ATP-dependent H(4)NAD(P)OH dehydratase activity; ATP-dependent H4NAD(P)OH dehydratase activity
Parent terms: is a hydro-lyase activity
Aspect: molecular function
Evidence codes: IBA biological aspect of ancestor; IDA direct assay; IEA electronic annotation

Genes annotated directly (1):
- NNR2 (NADHX dehydratase): enables, IDA PMID:21994945; IEA; IBA
